Organism: Homo sapiens
Source: Harmonizome dataset GAD Gene-Disease Associations
Set type: disease
Association: gene-disease associations curated from genetic association studies
Measurement: genetic association by data aggregation from genome-wide association and other genetic association studies

Genes (2):
- PECAM1 (platelet and endothelial cell adhesion molecule 1)
- ICAM1 (intercellular adhesion molecule 1)

Set: astrocytoma
A glial tumor of the brain or spinal cord showing astrocytic differentiation. It includes the following clinicopathological entities: pilocytic astrocytoma, diffuse astrocytoma, anaplastic astrocytoma, pleomorphic xanthoastrocytoma, subependymal giant cell astrocytoma, and glioblastoma.. Neoplasms of the brain and spinal cord derived from glial cells which vary from histologically benign forms to highly anaplastic and malignant tumors. Fibrillary astrocytomas are the most common type and may be classified in order of increasing malignancy (grades I through IV). In the first two decades of life, astrocytomas tend to originate in the cerebellar hemispheres; in adults, they most frequently arise in the cerebrum and frequently undergo malignant transformation (MeSH).|Neoplasms of the brain and spinal cord derived from glial cells which vary from histologically benign forms to highly anaplastic and malignant tumors. Fibrillary astrocytomas are the most common type and may be classified in order of increasing malignancy (grades I through IV). In the first two decades of life, astrocytomas tend to originate in the cerebellar hemispheres; in adults, they most frequently arise in the cerebrum and frequently undergo malignant transformation. (From Devita et al., Cancer: Principles and Practice of Oncology, 5th ed, pp2013-7; Holland et al., Cancer Medicine, 3d ed, p1082) (Experimental Factor Ontology, EFO_0000272)
